Shwachman-Diamond Syndrome 2
Rattus norvegicus, Rat Genome Database disease ontology annotations

A disease characterized by exocrine pancreatic dysfunction, hematopoietic abnormalities, short stature, and metaphyseal dysplasia. (OMIM)

Identifier: DOID:9009168
Synonyms: SDS2
Parent terms: is a bone development disease; is a exocrine pancreatic insufficiency; is a bone marrow disease
Evidence codes: ISO sequence orthology

Genes annotated directly (1):
- Efl1 (elongation factor like GTPase 1): ISO from OMIM; ISO from ClinVar PMID:25741868
